# respiratory gaseous exchange

Organism: Homo sapiens
Source: Harmonizome dataset GO Biological Process Annotations 2015
Set type: biological process

The process of gaseous exchange between an organism and its environment. In plants, microorganisms, and many small animals, air or water makes direct contact with the organism's cells or tissue fluids, and the processes of diffusion supply the organism with dioxygen (O2) and remove carbon dioxide (CO2). In larger animals the efficiency of gaseous exchange is improved by specialized respiratory organs, such as lungs and gills, which are ventilated by breathing mechanisms. (Gene Ontology, GO_0007585)

Genes (46):
- SFTPA2 (surfactant protein A2)
- ADH5 (alcohol dehydrogenase 5 (class III), chi polypeptide)
- NDUFA12 (NADH:ubiquinone oxidoreductase subunit A12)
- ECEL1 (endothelin converting enzyme like 1)
- TLX3 (T cell leukemia homeobox 3)
- DACH1 (dachshund family transcription factor 1)
- GRIN1 (glutamate ionotropic receptor NMDA type subunit 1)
- RAB3A (RAB3A, member RAS oncogene family)
- SFTPD (surfactant protein D)
- SFTPB (surfactant protein B)
- TMPRSS11D (transmembrane serine protease 11D)
- ELN (elastin)
- STK40 (serine/threonine kinase 40)
- CHRNA4 (cholinergic receptor nicotinic alpha 4 subunit)
- EDNRA (endothelin receptor type A)
- UCP3 (uncoupling protein 3)
- COX5B (cytochrome c oxidase subunit 5B)
- SFTPC (surfactant protein C)
- MAPK8IP3 (mitogen-activated protein kinase 8 interacting protein 3)
- COX15 (cytochrome c oxidase assembly factor COX15)
- BPGM (bisphosphoglycerate mutase)
- MECP2 (methyl-CpG binding protein 2)
- CYSLTR1 (cysteinyl leukotriene receptor 1)
- ZFAND5 (zinc finger AN1-type containing 5)
- MAN2A1 (mannosidase alpha class 2A member 1)
- EDN1 (endothelin 1)
- PBX3 (PBX homeobox 3)
- TNNC1 (troponin C1, slow skeletal and cardiac type)
- MAN1A2 (mannosidase alpha class 1A member 2)
- NDN (necdin, MAGE family member)
- CFTR (CF transmembrane conductance regulator)
- COX11 (cytochrome c oxidase copper chaperone COX11)
- TRAF4 (TNF receptor associated factor 4)
- HNMT (histamine N-methyltransferase)
- GAA (alpha glucosidase)
- SFTPA1 (surfactant protein A1)
- KDM6A (lysine demethylase 6A)
- MAFB (MAF bZIP transcription factor B)
- NDST1 (N-deacetylase and N-sulfotransferase 1)
- TAS2R4 (taste 2 receptor member 4)
- FUT8 (fucosyltransferase 8)
- CSF2RB (colony stimulating factor 2 receptor subunit beta)
- CHST11 (carbohydrate sulfotransferase 11)
- JAG2 (jagged canonical Notch ligand 2)
- TCF15 (transcription factor 15)
- HOXA5 (homeobox A5)

Link: http://amigo.geneontology.org/amigo/term/GO:0007585
